Gene list: nuclear estrogen receptor binding
Species: Homo sapiens
Database: Harmonizome dataset GO Molecular Function Annotations 2023
Description: Interacting selectively and non-covalently with an estrogen receptor. (Gene Ontology, GO_0030331)
Link: http://amigo.geneontology.org/amigo/term/GO:0030331
Set type: molecular function
Association: gene-molecular function associations from curated gene annotations
Measurement: association by literature curation

Genes (35):
- LATS1 (large tumor suppressor kinase 1)
- MED1 (mediator complex subunit 1)
- DCAF13 (DDB1 and CUL4 associated factor 13)
- LCOR (ligand dependent nuclear receptor corepressor)
- LEF1 (lymphoid enhancer binding factor 1)
- NCOA6 (nuclear receptor coactivator 6)
- WBP2 (WW domain binding protein 2)
- WIPI1 (WD repeat domain, phosphoinositide interacting 1)
- STRN (striatin)
- CTNNB1 (catenin beta 1)
- NCOA1 (nuclear receptor coactivator 1)
- PRMT2 (protein arginine methyltransferase 2)
- PAGR1 (PAXIP1 associated glutamate rich protein 1)
- ARID5A (AT-rich interaction domain 5A)
- PPARGC1B (PPARG coactivator 1 beta)
- ZNF366 (zinc finger protein 366)
- NSD1 (nuclear receptor binding SET domain protein 1)
- NKX3-1 (NK3 homeobox 1)
- DNAAF4 (dynein axonemal assembly factor 4)
- TAF10 (TATA-box binding protein associated factor 10)
- CNOT1 (CCR4-NOT transcription complex subunit 1)
- SRARP (steroid receptor associated and regulated protein)
- PADI2 (peptidyl arginine deiminase 2)
- DDX54 (DEAD-box helicase 54)
- CCDC62 (coiled-coil domain containing 62)
- ESR1 (estrogen receptor 1)
- NRIP1 (nuclear receptor interacting protein 1)
- TRIP4 (thyroid hormone receptor interactor 4)
- RERG (RAS like estrogen regulated growth inhibitor)
- ISL1 (ISL LIM homeobox 1)
- PPID (peptidylprolyl isomerase D)
- PHB2 (prohibitin 2)
- MMS19 (MMS19 cytosolic iron-sulfur assembly component)
- DCAF1 (DDB1 and CUL4 associated factor 1)
- TACC1 (transforming acidic coiled-coil containing protein 1)
